# CDH18

Organism: Homo sapiens
Source: miEAA, NPInter mature

microRNAs (16):
hsa-miR-922, hsa-miR-298, hsa-miR-541-3p, hsa-miR-4268, hsa-miR-493-3p, hsa-miR-1281, hsa-miR-15a-3p, hsa-miR-145-3p, hsa-miR-16-1-3p, hsa-miR-1470, hsa-miR-205-3p, hsa-miR-195-3p, hsa-miR-15b-3p, hsa-miR-497-3p, hsa-miR-4291, hsa-miR-424-3p
